Organism: Homo sapiens
Source: Harmonizome dataset PFOCR Pathway Figure Associations 2024
Set type: pathway
Association: protein-pathway associations extracted from figures in published literature
Measurement: association by literature curation

Genes (8):
MTOR, BRSK1, BRSK2, EIF4E, PDK1, RHEB, PTEN, TSC2

Gene list: PMC2860937__F1
Caveat mTOR: aberrant signaling disrupts corticogenesis (Pathway Figure Optical Character Recognition, )
Study: PMC2860937
Link: https://pfocr.wikipathways.org/figures/PMC2860937__F1.html
